Structure: neuroblast NB2-5
Species: Drosophila melanogaster
Database: Alliance of Genome Resources curated wild-type expression
Description: Neuroblast that delaminates at S1 and generates a diverse array of cell types during the embryonic stage, including a motorneuron, interneurons, glial cells and glia (Schmid et al., 1999). In the embryo, one of these cells can be found in each hemisegment from S2-A9 (Birkholz et al., 2013; Urbach et al., 2016). In the larva, it resumes proliferation in T1 to A1 segments (Lacin and Truman, 2016; Marin et al., 2024). The neurons that develop from this neuroblast after larval hatching form postembryonic lineage 17 (Lacin and Truman, 2016).
Identifier: FBbt:00001374
Synonyms: lineage 17 neuroblast; lineage NB2-5 neuroblast; NB 17; neuroblast 17; neuroblast NB2-5
Parent terms: is a stage 1 neuroblast; is a neuroglioblast; is a segmentally-repeated neuroblast

Genes expressed here (10):
- D (Dichaete): (embryonic stage 11, immunohistochemistry) PMID:11874912
- hkb (huckebein): (embryonic stage 10, in situ reporter) PMID:10631185; (embryonic stage 11, in situ reporter) PMID:10631185
- jumu (jumeau): (embryonic stage 10, immunohistochemistry) PMID:10887088; (embryonic stage 9, immunohistochemistry) PMID:10887088
- klu (klumpfuss): (embryonic stage 11, immunohistochemistry) PMID:9192868
- mid (midline): (embryonic stage 10, immunohistochemistry) PMID:19088087; (embryonic stage 11, immunohistochemistry) PMID:19088087
- mirr (mirror): (larval stage, in situ reporter) PMID:26975248; (embryonic stage, in situ reporter) PMID:26975248
- stg (string): (embryonic stage 9, in situ reporter) PMID:10101114
- svp (seven up): (embryonic stage 10, in situ reporter) PMID:1295739; (embryonic stage 11, in situ reporter) PMID:1295739; 1 more
- tup (tailup): (embryonic stage, immunohistochemistry) PMID:26975248; (larval stage, immunohistochemistry) PMID:26975248
- unc-4 (unc-4): (embryonic stage, immunohistochemistry) PMID:26975248; (larval stage, immunohistochemistry) PMID:26975248
